# regulation of reactive oxygen species metabolic process

Organism: Xenopus tropicalis
Source: Gene Ontology annotations
Aspect: biological process
Evidence codes: IBA biological aspect of ancestor; IEA electronic annotation

Any process that modulates the frequency, rate or extent of reactive oxygen species metabolic process.

Genes annotated directly (2):
- coq7 (coenzyme Q7 homolog, ubiquinone): involved in, IBA
- pid1 (phosphotyrosine interaction domain containing 1): acts upstream of or within, IEA | involved in, IBA

Further genes annotated to more specific terms (3):
noxa1, romo1, pikfyve

Identifier: GO:2000377
Synonyms: regulation of reactive oxygen species metabolism; regulation of ROS metabolic process
Parent terms: is a regulation of metabolic process
Regulates: regulates reactive oxygen species metabolic process
Child terms with annotated genes: regulation of hydrogen peroxide metabolic process (1); regulation of reactive oxygen species biosynthetic process (1); positive regulation of reactive oxygen species metabolic process (1)
